cellular response to arsenic-containing substance
Candida tropicalis MYA-3404, Gene Ontology annotations

Any process that results in a change in state or activity of a cell (in terms of movement, secretion, enzyme production, gene expression, etc.) as a result of an arsenic stimulus from compounds containing arsenic, including arsenates, arsenites, and arsenides.

Identifier: GO:0071243
Synonyms: cellular response to arsenic
Parent terms: is a response to arsenic-containing substance; is a cellular response to chemical stimulus
Aspect: biological process
Evidence codes: IEA electronic annotation

Genes annotated directly (1):
- PHO4 (phosphate-sensing transcription factor): acts upstream of or within, IEA
